interleukin-5-mediated signaling pathway
Gallus gallus, Gene Ontology annotations

The series of molecular signals initiated by interleukin-5 binding to its receptor on the surface of a cell, and ending with the regulation of a downstream cellular process, e.g. transcription.

Identifier: GO:0038043
Synonyms: IL-5-mediated signaling pathway; interleukin-5-mediated signalling pathway
Parent terms: is a cytokine-mediated signaling pathway
Aspect: biological process
Evidence codes: IBA biological aspect of ancestor; IEA electronic annotation

Genes annotated directly (5):
- CRCBL (cytokine receptor common subunit beta-like): involved in, IBA
- CSF2RB (colony stimulating factor 2 receptor beta common subunit): involved in, IBA
- IL5 (interleukin 5): involved in, IBA
- IL5RA (interleukin 5 receptor subunit alpha): involved in, IEA
- JAK2 (Janus kinase 2): involved in, IEA
